# WAY-298813

Organism: Homo sapiens
Source: Probes & Drugs

Targets (5):
- LMNA (lamin A/C): biochemical pActivity 4.9
- ALDH1A1 (aldehyde dehydrogenase 1 family member A1): biochemical pActivity 6.7
- MAPK1 (mitogen-activated protein kinase 1): biochemical pActivity 4.4
- GAA (alpha glucosidase): biochemical pActivity 5.0
- AMPC: biochemical pActivity 4.7
